GO term: pentose-phosphate shunt, oxidative branch
Species: Schizosaccharomyces pombe
Database: Gene Ontology annotations
Description: The branch of the pentose-phosphate shunt which involves the oxidation of glucose 6-P and produces ribulose 5-P, reduced NADP+ and carbon dioxide (CO2).
Identifier: GO:0009051
Synonyms: oxidative branch, pentose pathway; oxidative pentose phosphate pathway; pentose phosphate pathway, oxidative branch; pentose phosphate shunt, oxidative branch; pentose-phosphate pathway, oxidative branch
Parent terms: is a NADPH regeneration; is a carbohydrate derivative metabolic process; part of pentose-phosphate shunt
Aspect: biological process
Evidence codes: EXP inferred from experiment; IBA biological aspect of ancestor; IDA direct assay; IEA electronic annotation

Genes annotated directly (6):
- gcd1 (glucose-6-phosphate 1-dehydrogenase): involved in, IBA
- gnd1 (phosphogluconate dehydrogenase): involved in, IDA PMID:10099784; IDA PMID:7840612; EXP PMID:9872416; IBA; 1 more
- idn1 (gluconokinase): involved in, IDA PMID:7840612
- pgl1 (6-phosphogluconolactonase): involved in, EXP PMID:9872416; IBA
- SPOM_SPAC3C7.13C (glucose-6-phosphate 1-dehydrogenase): involved in, IBA
- zwf1 (glucose-6-phosphate 1-dehydrogenase): involved in, IBA
